Organism: Homo sapiens
Source: Harmonizome dataset HMDB Metabolites of Enzymes
Set type: metabolite
Association: protein-metabolite associations by manual literature curation
Measurement: association by literature curation

Genes (34):
APOA1, APOA4, APOA5, APOB, APOC3, APOE, CD36, CEL, CES1, CETP, CPT1A, CPT1B, CPT2, DGAT1, DGAT2, LIPA, LIPC, LIPE, LIPF, LIPG, LPL, MGLL, MOGAT1, MOGAT2, MOGAT3,
MTTP, P4HB, PLB1, PNLIP, PNLIPRP1, PNLIPRP2, PNPLA3, PNPLA4, SLC27A1

Gene set: TG(18:3(6Z,9Z,12Z)/o-18:0/18:3(6Z,9Z,12Z))
Link: http://www.hmdb.ca/metabolites/HMDB53251
